Kinase: ABL2 (ABL proto-oncogene 2, non-receptor tyrosine kinase)
Organism: Homo sapiens
Source: KEA3, HIPPIE library
Content: binding partners from HIPPIE

Interacting proteins (61):
EGFR BAG5 MDM2 ERBB3 PIK3R3 NTRK1 HCK CD84 KIT NEDD4L CTTN FBXO38 AR DOK1 HSPA8 TRIM25 GRB2 PLCG1 ERBB4 RAC2 STAT3 PIK3R1 SF1 PSMA7 COXFA4L3
JAK1 TPD52L1 LRRK2 BCR SORBS2 NCK2 GPX1 MED28 ABI1 CASS4 CAV1 NEDD4 FLT3 OIP5 PDGFRB CDC37 ABL2 RIN1 SRC ERBB2 AXL EPHB2 CRK ABI2 TRIP10
MET SIVA1 NCK1 HSPBP1 CAT ABL1 PKM FYN PTPN18 MAP3K10 PECAM1
